syndrome
Homo sapiens, Harmonizome dataset GeneRIF Biological Term Annotations

A disease comprised of a group of signs and symptoms that occur together and characterize a particular abnormality. (Human Disease Ontology, DOID_225)

Set type: biological term
Association: gene-biological term associations from literature-supported statements describing functions of genes
Measurement: association by literature curation

Genes (2446):
CLCNKA, GNAS, XYLT1, HGF, PTPN22, AGK, HMX1, MAPRE1, TCTN3, PLCB1, CHEK1, ANKH, A4GALT, CYP11B1, SREBF1, C4A, SCN4B, TMPRSS11D, TNNT2, CYP3A5, ACSM2B, EED, COL5A2, FRAS1, FGF19,
SLC22A2, CGB3, LPA, VPS33B, POMT2, HSPG2, RNF2, CBL, KDR, ENHO, RARRES2, RNASE3, PPARA, S100P, AP1S1, SPTBN5, RAB35, FERMT3, WASL, PORCN, UBE3B, BBS2, TNC, CYLD, MPL,
FCGR3A, TPSAB1, EXOSC9, COL11A1, TLR7, HESX1, CRLF2, CFHR3, SLITRK6, GPC1, SPRED1, GPER1, PISRT1, RAG1, IMMT, KCNH1, IDS, STAT1, SOX10, DSCAM, CXCR6, ACTR3, FTH1, OTUD4, PKP1,
FNIP1, NSD2, KLF1, ACTA2, DNASE1, MAPK1, IL22, BAP1, SLC22A5, ADRB3, EXO1, THBD, USP5, RAB5B, BDKRB2, ABCA3, TIMM8A, AHI1, SGK1, TBC1D20, SLC19A1, MALT1, LILRA3, CLIP2, BBS9,
HGSNAT, HCRT, ZFPM2, CXCL8, ACTN4, FBN1, MAGI2, CC2D2A, DSC1, MESTIT1, PIK3R1, GDF15, PRNP, GHSR, PURA, TH, RANGRF, STK11, TCN1, ARL13B, UGT1A1, SLMAP, NEIL1, KISS1R, SLC30A8,
RBBP8, HRAS, FLNB, SRSF2, AR, CD36, CHRM2, CHN1, SLC1A3, SALL1, IRS1, PKM, FBN2, DEFA1, CCL19, KLRK1, ADAM10, PEX14, SUCLG1, TNFRSF8, MSTN, CMIP, SFTPA1, CFAP410, PIWIL2,
SLITRK1, TACR1, EIF6, GUCA2B, ZNF592, CSF2RA, RAPSN, RLN3, TOP3A, CCNA1, NFRKB, EDNRB, SFRP1, ENSA, PTK2, GNLY, PIGT, TMEM231, THRB, AMH, INHBB, LRP6, MUSK, HCN4, COL9A2,
A2M, BBS4, SGTA, SPATS2L, SPTAN1, PGAP3, PHB2, CHUK, GNAI3, ACD, FGFR4, IL12A, C3, CSTA, MYO5A, BANF1, SLC52A3, GPT2, TNFRSF1B, CTBP1, PITX3, SLC25A29, NPPB, ALPL, CREB1,
GTPBP3, TREML1, CD47, BMI1, COX20, GGT5, NOBOX, GATA2, CFTR, GATA1, HSPB1, CCL18, ATP13A2, CHRNG, PON2, SOX9, HPSE2, KCNMB1, UGT1A6, DCAF17, KCNJ1, FEM1B, SERPINE1, NCK1, PRDM5,
OPRM1, GP1BA, TBC1D7, IFNA2, GAD1, A1BG, NCAM1, CIITA, SETBP1, RETN, TLR3, FADS2, TUBB1, SELE, SLC23A2, BMP15, BRAP, HPS1, CLRN1, BASP1, FBLN1, TCF4, FOXF1, NHS, PEX13,
TNKS, CDO1, IGSF1, KDM6B, ATG3, VPS13B, PDK4, TBX3, TJP1, TRAF6, ZIC3, CHD7, FANCD2, IL1A, NTRK1, DBN1, HFE, MT-ND1, PIK3CA, SGSH, MESP2, SSTR2, DAZ1, DIO2, KCNA5,
ANGPTL3, IL27, SOCS3, CCDC8, APEX1, TTC7A, MIR145, PPARG, FADD, LTBP2, HPRT1, AICDA, PAX2, ALDH3A2, CDKL5, SDC4, FH, CCL17, FAAH, MAP3K14, KLKB1, LPL, PSMB1, GABRB2, H6PD,
BBS10, CDKN1C, APLN, SMARCA5, MT-TK, SCARF2, TRPS1, MAD1L1, ZFAND2B, PEX1, CYP2J2, IFNGR2, SLC16A2, MT-TV, INHBA, SNAP25, APOC1, SRD5A2, IL19, PITX1, IDH1, ITGA2, EFNB1, KAT2A, G6PC3,
NLGN4X, PLCE1, JAM3, TNFRSF1A, POU1F1, FREM2, ADGRV1, GABRG2, BBS5, TWIST1, ANG, SUCLG2, BSG, NDUFAF6, HLA-DRB3, HMX3, MYH6, NPPA, TNFRSF13B, SLC12A5, HSD17B2, BDKRB1, RCAN1, SATB2, WIPF1,
PSMA5, VTN, LMNA, LGALS1, CNTN4, ATF5, RNF216, SGCE, CAMKMT, MLN, CIDEA, BCHE, GK, SNORD115@, DDN, PNPLA3, KRT24, IFT122, LIMK1, PCSK9, IL4, KMT2D, GNL3, RNU4ATAC, LAMA5,
CST3, XBP1, TMPRSS6, SMARCAL1, PI4K2A, TUBB3, RUNX1, SLC12A6, ACVR2B, KCNK9, F12, ST6GALNAC4, USP26, DPP6, CYFIP1, FOXL2, YWHAQ, DGUOK, COL9A1, PDCD1, E2F1, ABCA4, PLAGL1, ATXN2, MTNR1A,
PROCR, SHMT1, POLR1A, IL13, PTPRG, TAPBP, NRXN1, CAB39, HAMP, VIL1, GPX1, BCAR1, FOXP3, GHRL, RGS2, KIF21A, BGN, TP73, MT-ND5, CYP1A1, RYR2, GABBR1, PAX1, CR2, MIR33B,
AZF1, HSPB2, XPA, AKT2, MLH3, PRKAA2, GSC, ARPP19, DPYSL2, CYP46A1, SPG21, TP63, CNTNAP2, TNFSF13, TRPM4, SMAD4, NCR2, CA2, SPANXC, SLC34A1, CPAP, AMHR2, HDAC4, ZBTB24, MT-ND4,
IL6, MET, SKIC2, CD1A, SEMA3E, SCN9A, BLOC1S1, SELENON, ROR2, CHGA, SNAI2, TPO, H3C6, PI4KA, CFH, GPX3, ZEB2, COPS4, RAB33B, BDNF, GCKR, PTPRN2, LHX8, ESR2, DLX5,
TFAP2B, RET, LILRB1, PPIA, ANK2, PET100, USH1G, CYFIP2, COQ6, AFP, ACSL1, MAOA, GABRA1, CCL3L3, MASP1, TNFSF11, SLC14A2, GNRHR, RFX6, LRWD1, FCGR2A, MIR103A1, ACSL4, SOX2, ADCYAP1,
ARHGDIA, SULT1E1, CHD8, DBT, GPT, ADAM22, MID2, WASF1, MYL7, CDA, SNAP29, NFKBIL1, CSPP1, TMEM67, ANGPT1, UGT1A, COL4A3, CNR2, HPS5, NOL3, MIR184, SCN1B, JBS, ISCA1, MAGEL2,
HLA-A, CDKN1B, GP9, GCH1, IDH2, PCNT, SAA1, CFI, VPS33A, IGHE, KCNE2, CAPN5, TXNIP, ANGPT2, SLC15A1, MAP2K2, NMU, SMAD2, TMEM138, SBF2, TNFSF10, SLC29A3, HPX, PAK1, ATXN10,
PYY, PIEZO2, DHFR, RBMY1A1, TERC, AVPR2, PLOD2, PLA2G7, SIRT1, FAM167A, CLCN5, MRE11, HSPA5, TCN2, CCL26, PICALM, SELP, NBAS, NDUFS1, LHCGR, UGT1A7, GABRA5, DNAJC19, PSMB9, ARL6,
DIS3L2, TGM3, RECQL4, CTLA4, DPAGT1, CASP8, IL16, AKNA, FAM124B, CDH13, CD1E, IER3, GJA8, ITGA4, PRPS1, SSH2, AAAS, DPYSL4, VWF, MIR342, APOA4, SLC19A2, RASA1, UCP3, MCPH1,
RPS19, USB1, LGALS3, SLC2A4, PMP22, PIK3CD, IMMP2L, MLPH, KPTN, ADAM8, RUNX1T1, FLI1, CCN2, MAPK14, ATP6V1B1, MASP2, LCAT, MT-CO1, AURKB, GSTM1, IFT140, IL12B, TNFSF15, MEGF8, ARVCF,
SMC1A, AQP3, PTH, OGG1, TOR2A, ADIPOR1, MMP2, BMP4, ESCO2, F13A1, TGIF1, NPY1R, THRA, ATP1A3, DCHS1, ENPEP, TNFSF13B, CACNA1C, SLC1A2, TRAF5, EGR2, ORC1, KCNJ10, PHGDH, BHLHE22,
SLC6A8, CUL3, P2RY2, SOD1, GABRA3, CTNNB1, DYNC1H1, DEL9P, IL25, ENO2, GRB7, KCNA3, EPCAM, F8, AGRP, PDZK1, MOG, CDH5, NF1, POU5F1, EZH2, POLK, SF3B4, VAMP7, LAMA2,
GSTP1, CALM1, FABP2, TNFRSF6B, MIEF2, INSL3, NFKBIA, RFT1, IRF1, RP1, SYNJ1, REL, KRT14, C4BPA, IL2RA, SHH, COL4A2, SLC22A1, PRPF40A, TERT, SPRED2, LAMP2, TDP1, HINT1, RNASEH2A,
SCG3, GRN, ALDH2, HSD17B10, LCK, CACNA1A, ELN, SCNN1G, PAX5, HRH3, MIR22, SLC22A12, SMC3, CEP41, AGTR2, MYO1E, CX3CR1, GP6, SOCS1, TGFB1, RAB11A, LIG4, OBSL1, OAS1, ERBB2,
HSD17B6, MCM9, IL17A, TBX1, TERF2, TRIM37, NBEAL2, CRLS1, COL2A1, NUP98, ORC4, CAT, APC, XRCC2, AVPR1B, NPSR1, MTNR1B, TK2, SPART, NDUFS3, ADRA1A, SRY, DMBT1, LTBR, SLC27A4,
HCCS, DRD1, CANX, CHEK2, GRIN2B, CDC42, SLC26A4, DEL22Q11.2, PLIN1, PKP2, BCKDHA, SCLT1, ALX4, VIPR2, C1D, MYC, EPHA4, KMT2A, TIMP2, SLC9A2, ADM, SSB, TNFRSF11B, IL1R2, ZMYND10,
EIF2B2, PIGP, FGB, FLT1, HDAC9, COX15, PDGFRA, SMARCB1, SNTA1, SCGB1A1, NPAP1, ETS1, P2RY12, ASXL1, MTHFD1L, IL15RA, DEFB4A, PCDHA3, RLS4, AFM, RFXAP, PAX6, RAB40AL, UHMK1, PLSCR1,
GDF6, EXT1, TACO1, SOX3, GUCY2C, CXCL10, CCR6, CYP2D6, CLMP, LONP1, COL18A1, FABP7, BSND, ESM1, PIGQ, PTPRJ, APOC3, TBC1D4, BAALC, AQP7, SLC2A10, LTBP4, DPYSL3, MICA, SERPINA1,
RASAL1, WNT5A, ERCC5, RBPMS2, CCL3, KCNH2, SLC12A2, INSIG2, RIT1, BBS1, GLE1, CHM, MED13L, PDS5B, USH1K, DRD3, NOS3, MT-ND2, H2AX, NCF1, NAGLU, RBM4, CD6, IL2, TGM1,
SDCCAG8, XRCC1, PRPF19, ATP6V0A2, DPP4, HDLC3, EDNRA, MSH2, ZMPSTE24, CHST14, IL37, MIRLET7A1, ITPR3, CASK, AREG, CHRNA7, FERMT2, NRL, PRDX2, ERC1, IGHM, TNF, NFIA, TTC3, STAT3,
COL5A1, FEZF1, MBTPS2, CSF3R, IL1RAPL1, NICOL1, TAF7L, GAST, NPM1, WT1, PCARE, DHCR7, SNURF, NDP, FGFR1, TP53, HLA-DRB4, FADS1, AKT1, SNCA, H19, ALDH1A1, HTR2B, C4B, FANCM,
PDGFB, RBM28, SAFB, EVC, IHH, HSD11B1, ADH1B, NTN1, FMR1, STAT5B, ERBB3, RACK1, SHANK3, NR1H2, CYP26A1, VRK1, MID1, CD40, CLPP, MT-TW, ATP2A2, HSPD1, MAD2L2, DAB2, SDHB,
TFF1, MYSM1, ABCG1, F9, COL27A1, PSMB8, TRIM11, MBD1, CHRNA4, RNF135, PGF, CLTRN, AIP, EMD, BTK, ABHD5, TBC1D24, DYNC2I2, IRS2, HOXD13, OPA3, CCNL2, EIF2AK3, MNX1, CFHR5,
LIN7A, APOA5, NKX2-1, PTGS2, AQP5, EGR1, TBX15, PI3, PTGER2, SPINK5, KLHL3, GJA1, FAM20C, CYP4F2, REN, TRAF3IP2, TICAM1, SH3PXD2B, MAP2K4, ADAM17, CD69, PSPH, RFX5, MMP3, PALM2AKAP2,
ERF, HIC2, COL4A6, VLDLR, MYO1C, DRD2, BCS1L, MT-CO2, STAT4, KISS1, BRCA1, COL6A2, POLD1, TFF2, FASN, NPPC, SERPINA6, COMT, GZMB, BACH1, SUMO3, HTR3B, FGF2, IFNB1, EPG5,
PSTPIP1, OPA1, MEST, UVSSA, NAA10, MIR320A, USH2A, IRF7, APOH, CNGB3, IFIH1, IL23A, CX3CL1, ERCC8, CCR5, HNF4A, KCND3, FZD9, ACTG1, MYH9, ARID1B, EIF4A3, C1QTNF3, HIP1, GNB3,
SULT1A1, BAGE2, SAMHD1, DCN, ST2, LEPQTL1, RAB3GAP2, LHX1, TGFB3, CXCL13, RELA, ZPR1, HRH4, FOXO1, FN1, CD28, SCD, SURF1, STXBP1, ANGPTL6, DMD, HMGA1, CALU, SPRY2, LRRFIP2,
WWP1, MT-TA, IFNGR1, AHSG, KRAS, SH2B1, UBC, CRMP1, PHOX2B, CSF3, BTN2A1, SLC39A13, ZBTB20, XRCC3, EDA, DYNC2H1, ADRA2C, GP5, TWNK, DEFA3, TTR, PSEN1, EPS15, ROCK1, ABHD12,
CLEC4M, TGM5, ADIPOQ, CHAF1B, PHF6, MYOT, MYH11, ROBO3, ANXA5, COLEC11, LHX6, TPH2, FCGR3B, ACADVL, PLG, TRIM73, HLA-DRB1, TGFBR3, ITK, DBH, ACADS, DNMT3A, CPB2, BTLA, GTF2IRD1,
F7, ALDH18A1, UCP1, PRKAR1A, FGD1, FKBP10, FAT4, BCOR, CLU, PML, HSD11B2, NR5A1, MMP1, GYS2, CECR2, IL10, S100A6, AGPAT2, POLD4, NEUROD1, PRKAB1, RAP1A, HSD3B1, SERPING1, PRKAR2B,
FGFR1OP2, DSE, MAPT, APOB, PRTN3, NME1, PLAUR, TAFAZZIN, STUB1, CDK10, TEK, UBA7, NDUFAF5, U2AF1, FOSL1, LRPPRC, F10, CCK, CYP1B1, S100B, NRAS, TRIM50, VCAM1, MPV17, CHRNB2,
GH1, LCN2, HLA-G, MAF, TTN, LIPG, ALG2, NF2, NSUN5, LAMA3, WDR19, IL7, P2RX3, INS, AMPH, IL33, RUNX2, KCNQ1, EPHX1, NOTCH1, FGF8, LEP, ERCC2, PCSK2, HIBCH,
IAPP, CHIT1, KCNJ15, WNT7A, TCP1, HMGB1, NRG1, NDUFS4, BMAL1, CUX1, ELAVL4, VCAN, MDS2, GADD45A, CHD2, RNASEH2B, FOXG1, USP16, SLC18A2, PDPN, ATF4, ESR1, TAC1, MYCN, LCA5,
KLRD1, KIF7, HTR2C, TRIB3, SERPINB7, CISD2, FGFR3, NPHS1, VASP, COL1A2, KRT8, SEPTIN2, FBN3, PPP2CA, LRP5, CAPN10, PHYHIP, SLCO1B3, PAX9, CEP250, TBX4, PER1, FIP1L1, CD70, ARFGEF2,
SLC12A3, TET2, STIM1, PIGN, ATM, WNK4, PRKAG2, GNS, CFHR2, GTF2H5, COL4A5, PRRT2, AKAP9, ERG, LRP1, BACE1, BLM, HNRNPA2B1, NOS1, HNRNPL, GP1BB, CYP2R1, NSUN2, COL11A2, BCL2L1,
SOX17, FABP4, HABP2, KCND2, OTC, SOS1, ARX, NCR3, TPM1, APOM, F2RL3, MIR182, FTL, PNKP, ADAR, JAG1, FAS, GRHL2, NIPBL, KCTD18, WDR11, TGFB2, STRADA, ATP5PF, GOT1,
NLRP12, CYP1A2, TLR4, DYRK1A, ATP7A, AGER, NTRK2, SIM2, USF2, MIRLET7G, TSPY1, REG1A, TLR9, CD38, PAPPA, PCDH19, CXCL5, RYR1, BANK1, SCARB2, HAX1, NR3C1, RPGRIP1L, DNMT1, MEF2C,
PTPRD, ZNF469, LRBA, B3GNT1, TSHZ1, PPARGC1A, GJB6, ADAMTS4, KL, TBXAS1, TYMS, MEP1A, PLCB4, CHI3L1, ICAM1, TMEM216, CD274, NBN, POR, CYP2C9, SERPINI1, VIP, NOD2, TOR1A, NR3C2,
LAMC1, SLC2A1, HOXA1, PRG2, PYGB, FHIT, PLEC, PCK1, UCP2, CD80, LARP7, CLPB, DCTN1, P2RY1, DNASE1L3, PKNOX1, IGFBP3, LRRK2, HNF1B, CDKN2B, SFTPA2, GATD3, GART, SDHD, CRP,
CSNK1E, BCL7B, FBXO28, PVALB, ATRIP, TREX1, WDR35, DHODH, PIGF, BBS7, SEMA7A, CRH, CEBPA, TRPA1, GDI2, TRPC6, TRB, PHB1, RAPGEF3, BMP6, IL1B, CASR, THBS1, MT-CO3, MAP2,
KRT18, MT-ATP6, ARHGEF25, CLP1, MACROD2, RIGI, USH1C, FSHR, PSMD14, SLC3A1, NT5E, ANKK1, CXCL11, GCG, KIT, B9D1, TRIM32, CYP19A1, ABCA1, LRP2BP, MC3R, MT-ND6, APOE, UBR1, FPR2,
HMGCR, IL15, HARS1, ENPP1, ZIC1, NELFA, HSD17B3, KCNJ5, EGFR, MTR, MUC16, PDXK, PRKCE, SLC27A5, YWHAE, APOA2, IL18, AP3B1, APOA1, PRKACA, TBC1D32, CRBN, MYD88, LIPE, TAF2,
CD34, OGDH, RPL23, PMS2, CNNM4, AGRN, CCL22, SUCLA2, CD163, ANXA2, APBA2, INPPL1, PAX3, EP300, IRF3, KLK5, WASF2, PTPN1, SIRT6, XIAP, GIPR, F2, EDN3, CRISP3, PCNA,
DDIT3, SLCO1B1, C1GALT1, FBLN7, HTR3E, TRPV1, DICER1, MAPK3, PDGFRB, CEBPB, BACE2, KCNQ1OT1, ADGRG1, POLG, PEX2, SLC9A6, SEMA4D, POLR1C, CCL21, KLK3, JAK2, ACVR1, ANOS1, ADAM12, FKTN,
COL4A1, LAMP1, CUL7, SLC18A1, HLA-B, RHOA, VEGFA, PTGS1, PANK2, SOX7, FLT3, LMX1B, LOXL1, NR4A1, PRL, OIP5, PROZ, CD55, CTNNA3, CLEC16A, LTA, CALCA, EHMT1, PEPD, DYM,
IFNAR1, RAD51D, TNFSF12, LETM1, SERAC1, SP110, PTGER3, PNPLA6, BAX, OCRL, SLC52A2, PDE6B, PEX6, S100A1, PTCH1, ALG14, ATL1, CXXC4, BRK1, MIR155, TPR, VIPAS39, CYP3A7, MIR125B1, CHRM1,
SLC6A3, RAD21, FGF9, KAT6B, LPIN2, MIR27B, MITF, HPS4, MT-TL1, GTF2IRD2, LIPC, FOXC1, FTMT, MUC1, TTPA, ERVW-1, ADRA2A, APP, GLI3, SLC20A1, CXCL16, SPG38, FLVCR2, PRICKLE1, CCDC28B,
KCNJ12, KIR2DL3, SHOC2, EMP2, ZNF778, DNM3, HTR1B, BRWD1, SMARCA2, ARSA, IL6ST, RAP1GAP, BSCL2, CD59, PDE4D, HTR1A, KCNRG, LBP, PLTP, USP4, SNX14, LDOC1, RPA1, DEL7Q11.23, CHST8,
TDRD3, NME2, ADAM28, CEP152, GAMT, MPO, C1QC, PLXND1, MYO7A, ADD1, WASHC5, ERCC4, ARHGAP26, IL21, LHB, NPHP1, ETV6, CTF1, KDM6A, NCR1, TBX5, COL3A1, SEMA3A, SERPINA12, RO60,
HTR2A, LCN1, MIR486-1, CPLANE1, FNDC5, MAP2K5, CCND2, DPYSL5, CPA3, CKAP4, MCM4, AIRE, FIG4, ACTB, NHEJ1, CD2AP, LGALS13, ABCB4, RPS14, SERPINC1, PRDM16, CLCNKB, ZFYVE26, TM4SF4, ACE,
CDKN2A, NUCB2, PRKN, IFT43, GRAP, PTGDS, PRRG4, NIPA2, MT-ND3, PGR, GSTA1, FERMT1, TAP1, TLX3, CD4, DKK1, SATB1, HHEX, IL1R1, NQO1, CCR7, GAD2, MEFV, GABRG3, SUMO4,
ID1, PKD1, FUS, AMER1, P2RX7, HLA-DQB1, AP1S2, DIO3, TIMP1, SLC25A15, SETD2, CFHR1, SREBF2, GNAQ, NR2C2, RAB27A, AHR, RBP4, PTEN, CDSN, PTPN11, SIX1, ATRX, IGLV@, NEDD4L,
TCTN2, PRKCD, GJA5, MECP2, CRYBB1, RIPK4, QRFPR, FCER2, SCARB1, HPSE, PSAT1, INPP5E, LGR4, SLC9A3, BHLHA9, ASPM, STS, CXCR4, TTC8, SEPTIN12, MYLK, GSN, KANSL1, RNASEL, FLG,
ATXN3, RECQL5, DTNBP1, IFITM1, MBD3, COLQ, MIR221, MIR181A1, C9orf72, TSC2, MIR196A2, ERCC3, TPST1, XDH, DLGAP3, ADRB2, BUD23, EPO, TG, TXN, TFAP2A, ACAN, TREM1, SUOX, STK4,
ABCC2, CREBBP, CHRNE, SCN2B, APEH, KCNJ6, SSTR5, RPS6KA3, BGLAP, NDE1, MDM2, TEAD4, BRAF, GPNMB, ADAMTS17, SEC23IP, MYH8, ACVR1C, HOXD3, CASP10, PTPRO, MKKS, ADAMTS13, NEWENTRY, IRF5,
NR2E3, PTHLH, SCN5A, DISC1, VCP, MMP26, PSIP1, PECAM1, CD226, CUL4B, HSPA4, CYP21A2, IFNG, GDF9, TBX22, NPHS2, MIR146A, IFT172, SMOC1, SCN10A, GPSM2, GPD1L, FGF23, NRDC, NOG,
PEX16, IL32, MTTP, CYP2C19, GRK5, MST1, GPC3, USF1, NXPH1, RAB27B, PTPRN, RAD51C, NDC1, IGF1R, CYBB, CCL11, NSDHL, SHBG, TPT1, ARHGEF12, SLC19A3, KLK7, SRD5A3, FSTL3, ANO6,
GRM5, STRBP, LARS2, CHRND, EPOR, PON1, MT-ATP8, GGT1, SMAD3, IL3RA, FEV, SH2B3, TLR2, HARS2, MCL1, FOXP2, STAMBP, CNR1, CKAP2L, IGFBP1, KCTD1, DDX43, ADAMTS1, LEMD3, AGT,
SKI, RAG2, IKBKG, CXCL12, IL17F, KCNJ2, SLC6A2, MIR21, AGTR1, RINT1, ZIC2, GDAP1, POMT1, PRDX3, POC1A, FANCB, DSP, EYA1, EOGT, C4BPB, SIX5, JUN, TGFA, SERPINF1, GNRH1,
TYK2, CFAP57, DDX59, SMARCA4, SRD5A1, CXCR3, CHRNA3, JAK3, UBE2A, GRIK1, LPAR6, GAL, TCOF1, DAPK1, SOCS2, MLH1, MBL2, MSH6, HAS2, GRIP1, TRIM74, KCNE1, TCF7L2, ADRA2B, MTRR,
CRISP2, GSTT1, NDUFA1, MN1, CSH1, MIR185, ABCC9, ICOS, BTBD9, LIF, BCR, ARMC5, ST3GAL5, ANKRD11, POMC, HBB, IL33R, MTFMT, HSD17B1, L1CAM, UTS2, ADGRE5, CORO1A, TSGA10, NDN,
DNAH11, CDX2, BMP2, PQBP1, HADHA, GFI1B, PGBD3, CRLF1, DOCK8, CUBN, PLAT, TRPV4, IKZF1, DLG1, NSD1, MUTYH, KCNJ11, ATR, TAT, ITGB3, EPAS1, BMPR1A, MYBPC1, PCGF2, MIR93,
SIL1, MTMR9, ID2, IGF2R, MIR124-1, CACNA1D, BCL2L10, SCN2A, MIR150, DDX11, CARS2, RFC1, GLUD1, MMP14, DLX3, CRYAA, HERC2, MIR33A, RAB18, LPIN1, SLC5A3, CPT1B, PTCH2, DLX2, STEAP4,
BAK1, PEBP1, KLB, NOS1AP, SLC27A6, MUC5B, PRR4, GNE, SPAST, MSR1, NLRP3, CTNND1, SCN1A, CD200, ERCC6, CD14, SMS, GAS6, MSH3, KCNE5, ITGB1, LRP4, TRIM21, POLE, MVK,
UNC13D, ARHGAP45, HOXA13, PI4KB, DGKE, IRF6, IRAK1, SERPINB2, WAS, CYBA, CDH7, FOS, CASP3, PARL, HNF1A, MED12, VPS45, BARX1, TMEM237, GSK3B, KCNT1, TGFBR1, KCNMA1, PLIN3, BLOC1S3,
MGMT, DISP1, ELK1, LBH, MAOB, GPX4, SPANXB1, ID4, PTPN6, TPM2, CDH23, PLA2G6, FGFR2, ETV5, OTX2, APOO, TGFBR2, GRB2, WRN, ELOVL2, FKRP, IL23R, TNFSF4, HMCN1, GPM6B,
PCDH15, CSNK1D, DLK1, DSC3, CST2, KHDRBS1, NIPA1, TBCE, FGF21, CCR2, HBA1, NDUFS7, TMPRSS2, PLS3, PPARD, CDK1, CRHR1, B3GLCT, ID3, AVP, MAP2K1, PYCR1, ITLN1, CDC73, XK,
RAB3GAP1, GJB2, SFTPD, BIRC5, PRG4, SRCAP, FST, GHR, CFLAR, PLAU, ITGB4, NACA, GCLC, GRID2, CYP17A1, RBBP4, ITGB2, ITPKC, PARP1, SUMO2, PHF8, MAX, VHL, NFASC, ITGAM,
ANTXR2, RAF1, CXCL9, SLAMF1, KIRREL1, KIR2DL1, LYST, LMBR1, CHST11, TFPI2, BCL2, KIR3DL2, FBLIM1, GLCCI1, EFTUD2, B4GALT7, YWHAG, TNIP1, CPT2, DYRK1B, SLC6A4, SLC25A13, MKS1, GFAP, TNFAIP3,
ARHGAP31, CAV3, MTOR, IGF2, S1PR3, STAR, A2ML1, NECTIN4, OLR1, SCNN1A, FXYD1, STMN1, HMOX1, POLB, MIR1246, GLDN, MECOM, CCL5, GALNS, MGST1, EXOSC10, HOXA9, HBFQTL4, SP7, PLP1,
CYP11B2, CCN1, PDZD7, EVC2, BMPR2, DSG4, DNM2, ALMS1, HOXA10, DOP1B, INSIG1, ACKR3, IL7R, MIR214, ZFP57, PRKAA1, IL4R, DSG1, F11, LHX4, GTF2I, FEM1A, NDUFV1, SLC25A18, POGLUT1,
CAV1, TRIB1, ACTG2, APLP1, FTO, F3, LACRT, WHRN, IGF2BP1, HTR3A, TARDBP, CNP, IGF1, RRP1B, SNORD115-1, F5, WNT9B, MC4R, C1GALT1C1, ATP7B, RAI1, CEL, RBPJ, WNT5B, CALB1,
CFC1, ANGPTL4, SCN3B, MBD5, ALB, TBX21, NGF, DCX, BLK, RAPGEF4, CFHR4, AGGF1, CSMD3, PROC, EMG1, ATP6V1E1, CD209, LTB, BBIP1, INHA, MTHFD1, HPS3, PSMD9, NME4, LRP2,
FGF3, BHMT, F2RL1, FMO3, COL1A1, SFTPC, TGDS, GAB2, PRKCB, CXCL1, THPO, GJB1, GH2, MT-TI, COL17A1, NOX1, CYP11A1, SHC1, AQP4, KLRC2, PLPPR4, PTDSS1, ALX3, SORBS1, CHSY1,
PGAP2, DIO1, FHL1, CRPPA, TUBGCP5, NTNG1, MEIS1, NPY2R, EHHADH, COG1, CD5, ABCC8, CAMP, GOT2, TRH, NFKB1, SYT2, EGF, RSPO1, LGALS3BP, KCNJ8, HDC, CD40LG, EDN1, CHRNA1,
MATR3, ATXN7, WFS1, SKIC3, MX1, ABCC4, IGF2BP3, FOXC2, BUB1B, CACNA2D1, GIP, NMNAT1, ACTR2, CETP, CD247, FCGR1A, SOX1, HLA-DQA1, SLC12A1, FAP, FASLG, POLR1D, CXCR5, REEP1, BTG1,
DAXX, TPTE, PTX3, RPGR, SAFB2, TLR8, IFNA1, KIR3DL1, CPEB1, DENND1A, DAG1, HEY2, ICAM2, SNRPN, ETS2, PLA2G2A, JAK1, TNNI3, SOD2, AURKC, FCRL3, ACE2, TNXB, CTSS, MTHFR,
IL6R, APAF1, TFPI, RAB23, GALNT3, KLLN, GBE1, CYP3A4, VDR, INSR, FPR1, YAP1, FLNA, NOTCH2, ADRB1, NDUFS2, SHROOM3, SETDB1, PREPL, CTSC, NFIC, FEN1, CBS, SPP1, HP,
SEPTIN9, LAMA1, CLDN1, CFB, WNT4, NR1H3, FGF10, GATA3, RIN2, CDKAL1, MEOX1, CCL3L1, PITX2, BRCA2, SULT2A1, BBS12, DKC1, ERCC6L2, CCL2, NKX2-5, GOSR2, B2M, SCNN1B, CD46, TRPC3,
AMN, DNMT3B, PIGV, IGFBP5, SORL1, NPAS4, CRB2, CD58, ADA, SLC4A11, RAN, MMP9, ITGA2B, CLOCK, OFD1, ANXA1, SALL4, CXCR2, STRA6, MYH3, ABCB1, FURIN, MMP8, GSX1, CALR,
HSD17B4, IGFBP2, ERCC1, RAD50, FLCN, FABP3, SBDS, EDN2, AQP9, PROKR2, UBE2I, PDX1, TCF3, LCT, ITSN1, SCAP, ANK3, NOS2, SPAG7, CACNB2, HTRA1, ORC6, ROGDI, KIFBP, PDE6D,
IDE, GFI1, PNPLA2, FREM1, SLC11A2, NSMF, C1QTNF1, CHRM3, TRPV3, REST, COL4A4, PROK2, SLC2A2, DHX9, COQ8B, PRDX1, FGF13, UBE3A, LAMB2, FCN1, AKR1C3, ITPR1, SFTPB, PIP5K1C, CDKN1A,
BIRC3, NEK1, IL1RN, SARS1, HIF1A, GPC5, TSLP, ADIPOR2, ROBO4, SH2D1A, MIF, CEP290, LEPR, MEN1, SUFU, NAMPT, GCK, SHOX, CDH1, DOK7, ENG
